Organism: Mus musculus
Source: Mouse Genome Informatics, Mammalian Phenotype annotations of single-gene genotypes

Genes whose perturbation gives this phenotype (36):
- Blnk (B cell linker): Blnk<tm1Achn>/Blnk<tm1Achn> PMID:10583957; Blnk<tm1Kplm>/Blnk<tm1Kplm> PMID:10700474
- Btk (Bruton agammaglobulinemia tyrosine kinase): Btk<tm1Wk>/Btk<tm1Wk> PMID:7552994
- Cd72 (CD72 antigen): Cd72<tm1Jrp>/Cd72<tm1Jrp> PMID:10549631
- Cd79a (CD79A antigen (immunoglobulin-associated alpha)): Cd79a<tm5.1Cgn>/Cd79a<tm5.1Cgn> PMID:17420268; Cd79a<tm2Cgn>/Cd79a<tm2Cgn> PMID:11136817
- Cd79b (CD79B antigen): Cd79b<tm3Mnz>/Cd79b<tm3Mnz> PMID:15024049; Cd79b<tm2.1Mnz>/Cd79b<tm2.1Mnz> PMID:11136817
- Cdh17 (cadherin 17): Cdh17<tm1Ohn>/Cdh17<tm1Ohn> PMID:15688343
- Cyld (CYLD lysine 63 deubiquitinase): Cyld<tm1.1Awai>/Cyld<tm1.1Awai> PMID:17923499
- Dck (deoxycytidine kinase): Dck<tm1.1Radu>/Dck<tm1.1Radu> PMID:20080663
- Dclre1c (DNA cross-link repair 1C): Dclre1c<tm1Jsek>/Dclre1c<tm1Jsek> PMID:19349461
- Esr2 (estrogen receptor 2 (beta)): Esr2<tm1Unc>/Esr2<tm1Unc> PMID:12740446
- Ets1 (Ets proto-oncogene 1, transcription factor): Ets1<tm1Fwa>/Ets1<tm1Fwa> PMID:15384043
- Fbxo7 (F-box protein 7): Fbxo7<tm1a(EUCOMM)Hmgu>/Fbxo7<tm1a(EUCOMM)Hmgu> PMID:21652635
- Fes (Fes proto-oncogene, tyrosine kinase): Fes<tm2Pag>/Fes<tm2Pag> PMID:11909942
- Flt3 (FMS-like tyrosine kinase 3): Flt3<tm2.1Dosm>/Flt3<+> PMID:24255108
- Fnip1 (folliculin interacting protein 1): Fnip1<Gt(RRM154)Byg>/Fnip1<Gt(RRM154)Byg> PMID:22709692; Fnip1<tm1.2Baba>/Fnip1<tm1.2Baba> PMID:22709692
- Igh (immunoglobulin heavy chain complex): Igh<tm5.1Cgn>/Igh<tm5.1Cgn> PMID:14758357; Igh<tm11.1Cgn>/Igh<tm11.1Cgn> PMID:16860756; Igh<tm1(PAX5)Mbu>/Igh<tm1(PAX5)Mbu> PMID:16968900; 4 more
- Igh-J (immunoglobulin heavy chain, joining region): Igh-J<tm1.1Lave>/Igh-J<+> PMID:20018688; Igh-J<tm1.1Lave>/Igh-J<tm1.1Lave> PMID:20018688
- Ighm (immunoglobulin heavy constant mu): Ighm<tm1.1(IGH-2)Cog>/Ighm<tm1.1(IGH-2)Cog> PMID:20133609; Ighm<tm1.1Aak>/Ighm<tm1.1Aak> PMID:21378751
- Igll1 (immunoglobulin lambda-like polypeptide 1): Igll1<tm1Cgn>/Igll1<tm1Cgn> PMID:1591779
- Ikzf1 (IKAROS family zinc finger 1): Ikzf1<tm1.1(Pax5)Mbu>/Ikzf1<+> PMID:12479824; Ikzf1<plstc>/Ikzf1<+> PMID:12871645
- Il2 (interleukin 2): Il2<tm1Hor>/Il2<tm1Hor> PMID:7517363
- Kmt2a (lysine (K)-specific methyltransferase 2A): Kmt2a<tm1(AFF1)Ksy>/Kmt2a<+> PMID:16551973; Kmt2a<tm2(MLLT3)Thr>/Kmt2a<tm2(MLLT3)Thr> PMID:16551973
- Lrrc8a (leucine rich repeat containing 8A VRAC subunit A): Lrrc8a<tm1.1Geha>/Lrrc8a<tm1.1Geha> PMID:24752297
- Mirc11: Mirc11<tm1Rdhl>/Mirc11<tm1Rdhl> PMID:27084569
- Mzb1 (marginal zone B and B1 cell-specific protein 1): Mzb1<tm1.2Rug>/Mzb1<tm1.2Rug> PMID:24888588
- Nfkbia (nuclear factor of kappa light polypeptide gene enhancer in B cells inhibitor, alpha): Nfkbia<tm1.1Smiy>/Nfkbia<tm1.1Smiy> PMID:21333553; Nfkbia<tm1.1Smiy>/Nfkbia<+> PMID:21333553
- Pclaf (PCNA clamp associated factor): Pclaf<tm1a(EUCOMM)Wtsi>/Pclaf<tm1a(EUCOMM)Wtsi>
- Pgm3 (phosphoglucomutase 3): Pgm3<mld1>/Pgm3<mld1> PMID:17548465; Pgm3<Gt(W037B08)Wrst>/Pgm3<mld1> PMID:17548465
- Pik3r1 (phosphoinositide-3-kinase regulatory subunit 1): Pik3r1<tm1Dfr>/Pik3r1<tm1Dfr> PMID:16354682
- Plcg2 (phospholipase C, gamma 2): Plcg2<tm1Jni>/Plcg2<tm1Jni> PMID:16354682; Plcg2<tm1.1Kuro>/Plcg2<tm1.1Kuro> PMID:16585562
- Rag1 (recombination activating 1): Rag1<tm1Jsek>/Rag1<tm1Jsek> PMID:19126872
- Runx1 (runt related transcription factor 1): Runx1<tm2.1Gss>/Runx1<tm2.1Gss> PMID:23823022
- Tac4 (tachykinin 4): Tac4<tm1Albe>/Tac4<tm1Albe> PMID:20660792
- Tnfrsf11b (tumor necrosis factor receptor superfamily, member 11b (osteoprotegerin)): Tnfrsf11b<tm1Eac>/Tnfrsf11b<tm1Eac> PMID:11160187
- Trp53 (transformation related protein 53): Trp53<tm1.1Awbr>/Trp53<tm1.1Awbr> PMID:19779492
- Tshr (thyroid stimulating hormone receptor): Tshr<hyt>/Tshr<hyt> PMID:10570273

Further genes annotated to more specific terms (1):
Rad50

Phenotype: increased pro-B cell number
greater number of the progenitor cells of the B cell lineage, with some lineage specific activity such as early stages of recombination of B cell receptor genes, but are not yet fully committed to the B cell lineage until the expression of PAX5 occurs
Identifier: MP:0008186
Synonyms: increased number of pro-B cells
Parent terms: is a abnormal pro-B cell morphology
Child terms with annotated genes: increased early pro-B cell number (1); increased late pro-B cell number (3); increased pre-pro B cell number (2)
